Organism: Canis lupus familiaris
Source: Gene Ontology annotations
Aspect: molecular function
Evidence codes: IEA electronic annotation

Genes annotated directly (1):
- SQOR: enables, IEA

GO term: glutathione-dependent sulfide quinone oxidoreductase activity
Catalysis of the reaction: a quinone + glutathione + H+ + hydrogen sulfide = a quinol + S-sulfanylglutathione.
Identifier: GO:0106436
Parent terms: is a oxidoreductase activity, acting on a sulfur group of donors, quinone or similar compound as acceptor
